Factor: ZNF296 (zinc finger protein 296)
Species: Homo sapiens
Database: ChIP-Atlas target genes
Method: ChIP-seq peaks within 1 kb of the transcription start site, averaged over public experiments; at most 1,000 genes are listed

Genes ranked by mean peak score (1000):
NPAS4, XKR7, IQSEC3, HTR5A, GLRA1, RAB37, CELSR3, L1CAM, EPHA10, CPLX2, MTRNR2L2, INSM2, RPLP2, CHGB, ASB6, MTRNR2L8, TP53I3, BARHL1, MAPK8IP2, SNAP25, SST, FBXL17, GDAP1L1, LHFPL5, RDH14,
AP3S2, PCNA, NPPB, RANBP3, LRP5L, DTD2, IL40, CYB5R4, LEMD3, HPCA, GCFC2, DARS1, SLC25A13, HES3, ABCC6, CCDC50, KDM3A, H4C12, HEMK2, STX16, GRM1, PDE9A, CDIP1, STMN3, FBLN7,
CCDC92B, MMP15, SCFD1, NTSR2, MFF, UNC80, CLIC4, FANCL, SLC7A6OS, PRMT7, APOC3, PLEKHM3, SPOP, SVOP, HDAC2, EVI5, MARCHF4, GZF1, OGDHL, TRIM74, PTPRN, SLC25A21, HPN, NDUFAF5, ESF1,
E2F6, LRRC59, CHRM4, SCGN, EBAG9, SLC39A3, IKZF3, PDE1C, PMVK, MMP24, RARS1, KCNK12, FAM227B, DTWD1, PIK3R3, VWC2L, CPQ, ANKRD36C, ANK1, ANKRD36, DHRS4L2, SLC12A5, LTV1, TMEM242, MRPL44,
RMND5A, NOC3L, DNAJC6, VGF, H4C11, VAMP5, GOPC, G2E3, TMEM169, PECR, TEFM, LGALS3BP, PTPRS, HECTD1, SLC35F5, CCNL1, CCDC88A, GEMIN2, RABGGTA, KATNA1, CHRNB2, UTP11, VRK2, TMEM106B, OPRM1,
ZCCHC7, HERC5, GOT2, SNRPB, USP14, PGRMC2, GPR6, CHGA, F7, TRIM44, SAYSD1, MIA2, WDR36, MTF2, ZFYVE27, RBM45, PTP4A2, MED23, SMPDL3A, CRH, TIGD1, PHF3, EIF4E2, TMEM181, PMS2,
LCLAT1, AIMP2, PGBD5, H4C15, H4C14, FAM177A1, H1-2, PTCD3, POLR1A, CA5A, RPS7, PPP1R3D, FAM217B, PERM1, SNRPB2, LMCD1, USPL1, HMGB1, TMEM216, CEP295, CASC3, NEU4, GLS2, DDX1, USP40,
HNRNPR, DHRS4, SRSF2, SEZ6, SEC23A, PIGF, MFSD11, MBIP, CRIPT, CFL2, NOL7, ZNF219, LDAH, INHBC, TRDMT1, MORN2, GJA10, DHX57, GDAP1, FUS, C14orf119, ACIN1, AATF, ZMPSTE24, PRMT5,
CCNG2, SLC35A3, MTMR2, NEURL2, NBPF1, MOB4, DCP1B, CTSA, LRP2BP, ANKRD37, ITPRID2, KIAA1586, ARL6IP1, SMIM26, MMADHC, RBM28, ODC1, PSMD3, H3C3, AAR2, KANSL3, DLK2, ACY1, PHOSPHO2, CFAP210,
VASN, MNAT1, HDAC4, ORC2, MRPL3, THAP10, LRRC49, LOC389831, GTF3C3, GPR35, TRMT11, PALB2, DCTN5, TTPAL, STX18, FBXO33, RIMOC1, RAD50, PRKDC, OPA1, MCM4, SRSF6, HDDC2, SRRM3, TACO1,
RIN1, CXXC5, ZNF337, SNX5, PDXDC1, MTHFD1, MGME1, ACBD4, WDR35, ZC3H6, C16orf46, SLC44A1, RPL31, DHX40, NHEJ1, LSM5, GINS3, TM9SF1, ERRFI1, PPM1D, PANK2, TMEM18, RFC1, TBC1D32, PTPN1,
LOC112694756, ERGIC3, WTAP, TUBGCP3, THUMPD2, SOD2, KLHL9, CCT2, ZNFX1, ZNF638, SRP54, WASHC1, TMA16, RIOK1, MRPL19, INTS12, GSTCD, EAPP, CAGE1, DCP1A, ATP5MC2, VTA1, NMBR, EPM2A, IMMP1L,
ELP4, TMPRSS6, SGTA, POLR3E, NME1-NME2, NME1, HS3ST2, HPS5, GTF2H1, WEE1, UBE2D3, CISD2, ORAI3, POLE4, NID1, CMTR2, TRIP4, POLR1H, CKLF-CMTM1, CKLF, CCDC12, ZSCAN26, SNRPD1, PCTP, ACYP2,
SPAG16, AKR1A1, GINS1, BRMS1L, AGPS, UBR2, DYNLT2, ERMARD, WASHC2C, PSMD6, TANK, PNN, ACSL3, VPS29, RAD9B, RAB5IF, CALM1, TFCP2, CPNE9, ATP5F1E, PLS1, MED31, C17orf100, ARHGAP5, TEX14,
SUPT7L, SLC4A1AP, RAD51C, CFAP20, TREX1, NUBP1, NRL, DCAF11, COA7, RNF130, ACTR2, TSEN15, PDE4C, OLA1, HEATR6, CERS6, PKP4, LRIF1, RTF2, LIPA, H2BC5, CPNE4, SRSF7, HEATR5A, POLR2J3,
MRPL17, BCL7C, TNFRSF21, NGDN, ASNSD1, ASDURF, POLR2C, PEX3, OSBPL8, ADAT2, PELI1, FGFBP3, ADAM17, SF3B6, SETD6, FAM228B, ANKEF1, ABCA3, TRMO, SLC9B1, H4C3, SLBP, PSME4, ATP7B, ALG11,
TRPC4AP, PBLD, OXA1L, HNRNPH3, ENOSF1, DDX19B, CRLS1, AKAP10, POLR1B, PNPT1, ANKHD1-EIF4EBP3, ANKHD1, NRSN1, THNSL1, PPIL1, ITGB3BP, EFCAB7, C10orf88, AARS2, RBM18, MRRF, L3HYPDH, JKAMP, RNASEH1, PRTG,
DPY19L4, DNAJC10, HAUS4, AHI1, IFT56, TOB1, RRN3, WDR43, TOX4, RAB2B, RAB17, NET1, HBS1L, FAAP20, GATAD1, ZNF23, CREBZF, ZNF473, VRK3, TMEM14B, TATDN3, PAQR4, NSL1, NOB1, CRNKL1,
CFAP61, PET117, MRTFB, KIF2A, KAT14, WDR27, PROSER1, ORC4, NHLRC3, MBD5, HMGA1, C6orf120, UGDH, TMEM184A, PCNX4, CDK5RAP3, CDC27, SMARCAL1, RSPH3, MSH5, KLHL20, CCDC66, CBFB, USP33, EIF2S2,
DCPS, CTNNB1, NUP54, MRPL39, GRIA2, ERCC3, AIG1, SAR1B, PDCD6IP, HECTD4, COPS7B, PSMA6, DNAH14, TFB1M, COG7, CILK1, TOMM34, PSMF1, EIF2B3, ZFP1, CLVS1, ATP5MC3, ABCB6, ZSCAN9, THOC3,
SLC45A4, PTDSS1, MTERF3, MAN1A1, ERCC4, DNAJA2, ZC3H15, NUF2, LUC7L, FUCA2, ALG1, ZSCAN12, RGPD8, RGPD6, RGPD5, PPP1R3C, GCA, CHEK1, ZKSCAN8, TMEM217, TBC1D22B, LANCL1, CPS1, CLTC, CDKN2C,
CIMIP5, TANGO6, NSUN5, MARCHF7, GPR78, CDC5L, C6orf89, PRORP, PPP2R3C, PMS1, ORMDL1, ACSL6, TFIP11, MIPOL1, DDX18, BIRC6, VPS16, USF2, SCAMP5, PRKRA, PJVK, PCED1A, PAXBP1, NDUFA12, METTL9,
KDM1A, GMCL1, DCAF10, PGLYRP2, NABP1, BCAM, TDP2, MAT2A, ITPK1, GMNN, BAIAP2, ACOT13, RPL21, NDUFC2-KCTD14, NDUFC2, KDM8, CCNC, TPH2, SGF29, RANBP2, ITFG2, GOSR1, DNAH7, UGGT1, TTLL4,
TMEM230, PYGB, AGBL3, ZNF621, RBKS, MRPL58, EIF3H, COMMD1, CCT4, BABAM2, UBE2Q1, TINF2, NUDCD3, MMAA, GTF2H2C_2, GTF2H2C, TOMM5, PSMD14, LATS1, ICE2, HPCAL1, H4C4, TXNDC9, TRIM67, RWDD1,
MITD1, EIF5B, CCDC146, NAT10, IPO4, HEATR5B, GPATCH11, FRA10AC1, TBC1D15, RIF1, PDE12, NAA20, EPS8L3, ZNF518A, ZCCHC3, IFT70A, TMEM179, THUMPD3, SDR39U1, PSMD12, BZW2, ANKMY2, ZNF248, STK25, RMDN2,
GPR158, TPGS2, RPS15A, ISOC1, HUS1, APPBP2, PCK2, NR1D1, MTLN, MPHOSPH10, MCEE, H2BC8, H2AC8, CENPC, CD302, AGT, SREK1IP1, RRP1B, NANP, HSF2BP, CWC27, CCDC83, SRSF10, SF3B5, EFCAB13,
DNMT3A, ABCF1, ZNF565, ZNF146, SNRNP48, MFAP3, FAM114A2, CATIP, TUBA1B, TMEM131, TEX10, SOX6, SLC30A6, SDHAF3, NMS, NCOA5, EIF3CL, EIF3C, EIF3B, DYNLRB2, CLK1, C11orf58, EXOC2, DYNLRB1, ZC3HAV1,
PYURF, PSMA1, PIGY, PDE3B, HERC3, FANCD2, CYP2J2, CCDC150, ABT1, RTCB, PRDX1, PHF10, CHD9, SCLY, NDUFS3, MSH2, KBTBD4, COCH, CDK5RAP1, DYNC1I2, ZNF843, MED4, HNRNPC, HBQ1, TBC1D13,
RBM12, PSMB5, DDX56, CPNE1, CALM2, ZNF391, XRN1, STAT1, TASOR, RBBP9, H2BC17, H2AC17, E2F3, BAZ2B, ATIC, UBN2, TMEM209, TMEM101, MTIF2, MIS18BP1, FITM2, C17orf75, ZNF300, TTI1, SEC31B,
RPRD1B, FIGN, ETNK1, TENT4A, STK4, HM13, EXOC6B, EFHD1, CLN8, CIZ1, TTC32, TMEM186, TCAIM, SF3A3, PPM1G, PMM2, LAPTM4A, IFNGR1, TSLIG3B, TBC1D31, SECISBP2, RPL37A, PBRM1, LSM2, GNL3,
MRPL45, HSPE1-MOB4, HSPE1, HSPD1, AGGF1, RNMT, PRR3, GPN1, GOSR2, GNL1, MIMS1, FAM149B1, ECD, CCDC121, KICS2, CSE1L, ZNG1E, ZNG1C, ATXN2L, ASPH, CDC50A, PEDS1-UBE2V1, PEDS1, POLR3G, NOP9,
MBLAC2, KRR1, EIF5A2, DHRS1, DEPDC7, BTF3, ARFGAP3, SLC25A10, HNF4A, DNAJC11, COX16, COPS8, ZBTB9, TMX4, SMAD2, RAB32, DTNBP1, ALS2, ZNF292, PRMT2, LDHA, DNAAF8, ANKS3, STT3B, RSRC1,
RPL22L1, KAAG1, DIABLO, DCDC2, CAPS2, C2orf69, ZSCAN30, STX17, NUCLEOLIN, HSF2, EXOSC6, SUCLA2, SPATA6L, REL, PRPF40A, PLPP6, MRPL21, IGHMBP2, HAAO, ASCC3, ASCC1, ARL6IP6, ANAPC16, AIP, UTS2R,
TJAP1, SLC51B, P4HA1, HES6, COX18, CES2, BRF2, BCL7B, ANO10, ABHD5, XKR9, RAD54L2, MTR, MRNIP, LACTB2, CUL5, CCNA2, ATP6V1B2, WWOX, UBOX5, TDRKH, TCIRG1, RBL1, PSMD7, PHYHIPL,
NHLRC1, METTL3, FASTKD5, FARSB, C6orf136, ACTR5, WDR48, TRMT61B, TRIM26, SMARCA5, SCN11A, RPS3A, RPS27A, PHF20, NOP14, MYH7, H3-3B, GTF3C4, GRK4, ELOVL1, DDX31, CLHC1, PEX39, STX6, SDCBP,
DCBLD1, CIMIP6, WDR89, UGGT2, TPK1, TNPO1, TFAM, SMPD3, CTSL, AHR, ZNF165, YTHDC1, WDR41, RPL5, PIKFYVE, NCAPG, ADGRG3, ZNF76, WDR75, TOP1, TM9SF4, PTPN18, MOCS3, FNBP1, DPM1,
HAPSTR1, BMS1, ZKSCAN3, ZC3H12D, XRRA1, WDR45B, SPCS2, H2AX, EEF2K, CDCA7, BLCAP, ATF2, TSG101, PTPN4, NDUFAF1, HNRNPH1, HEATR3, DAD1, ACBD6, TBCA, SLC25A46, RPTOR, RALGAPA1, PIGO, DUS4L-BCAP29,
DUS4L, COG5, ZKSCAN2, YARS1, TCFL5, SYP, SRSF1, SLC35A1, SF3A2, S100PBP, PLEKHJ1, IER3IP1, FTCDNL1, DUSP11, IFT38, XTBD1, BIRC2, RGL2, OGFOD1, NUDT21, NGEF, MSANTD2, KIAA1958, HMGCS1, FAM120B,
EPB41L4B, DIP2A, HSDL2-AS1, AMZ2, TIGD4, TAF5, RIN3, NEK9, NAGK, DCLRE1C, ARFIP1, YAE1, WDR11, USP35, PLD6, NSG2, NFE2L2, KCTD21, HSBP1, ACADM, TVP23B, ROMO1, RNF146, NFS1, INTS2,
DCAF8, CEP68, AURKAIP1, UNC50, SMG1, GPN3, FER, FAM216A, COA5, ARL2BP, SNRPC, RAB10, LNPEP, DTX2, CCDC43, ZNF322, SLX1B, SLX1A, RRM2B, NDUFV2, MRS2, HSD17B4, HNRNPD, DHRS4L1, CCDC107
